Leptin -> CD25/IL6/IL10 Production
Homo sapiens, Enrichr library Elsevier Pathway Collection

Set type: genes taking part in a curated pathway
Resource: http://www.transgene.ru/disease-pathways/

Genes (9):
- IL10 (interleukin 10)
- IL2RA (interleukin 2 receptor subunit alpha)
- IL6 (interleukin 6)
- JAK2 (Janus kinase 2)
- LEP (leptin)
- LEPR (leptin receptor)
- STAT3 (signal transducer and activator of transcription 3)
- STAT5A (signal transducer and activator of transcription 5A)
- STAT5B (signal transducer and activator of transcription 5B)
